Organism: Homo sapiens
Source: ChEA3 tissue library, colon
Content: genes co-expressed with the factor in samples of this tissue

Co-expressed genes (300):
ENTPD6, B3GNT7, ST6GALNAC1, ICA1, HOXB13, RORC, ELAPOR1, MIR1199, GJB1, SLC60A1, CREB3L1, TNFRSF11A, B3GNT3, FOXA3, TTC39A, FAM3D, ERN2, INSM1, ATP2C2, RAB15, CA8, CRACR2B, RAP1GAP, FFAR4, WFDC2,
GPX2, CDC42EP5, STARD10, LEFTY1, NOX1, CLDN3, PPP1R1B, MAP7, LRATD1, NEURL1, CHST5, RP11-77K12.7, EPN3, ELF3, RFLNA, WNK4, IGSF8, LAD1, KCNQ1, CA7, HES6, IDH2, FMOD, LRIG3, ENTPD8,
GIPC1, HEPACAM2, MUC20, FOXD2, LNX1, ELMO3, KIF19, FRZB, ILDR1, GALE, AP1M2, ST3GAL4, PTPRN2, MUC1, SACK1E, SPDEF, CANT1, RAB25, ARSL, TOX3, ESRP2, OBP2B, GPRC5C, SPINT2, CYB561,
FUT3, SEMA4G, ASL, LPCAT4, CALML3, SCGB1D2, PKP3, TMEM125, OTULINL, IL17RE, SELENOS, NXF2, MUC5B, NXF2B, SLC44A4, TMPRSS4, ARHGEF38, MYB, VSIG2, RHBDL2, FA2H, CDX1, TPSG1, H3C11, DLX5,
FAAH, SLC18A1, MFSD6L, CILK1, SDCBP2, KLK1, OVOL2, PARM1, SCNN1A, GRM8, CMPK1, SLC39A7, CHGA, GALNT4, MFSD6, KRT6A, B4GALNT3, GPR153, BICDL2, EPS8L3, MGST2, H2BC14, EPHB3, CAPN9, NDRG2,
SYNGR2, CHDH, CLDN4, BSPRY, LHX1, CACFD1, GGT6, ST6GALNAC6, REPIN1, TSPAN13, OXGR1, RASSF6, TYRP1, DECR2, SLC37A1, AIFM3, ST6GAL2, C2orf72, NANS, KCNK1, USH1C, KRTCAP3, RETREG1, PRAC1, VPS37B,
TMEM238L, NOXO1, PGCKA1, CRB3, CRLS1, TENT5D, PWWP2B, SLC39A8, NEU4, PLBD1, BCAS1, IHH, PLEKHJ1, SAMD13, H2AJ, SP9, TMEM53, FUT6, SERINC2, TMEM141, SPON1, LPAR5, MON1B, H4C13, PLA2G10,
CRACDL, NET1, CLIC1, OBP2A, SPINK5, AC023347.2, TPD52, BLCAP, CREB3L4, CES3, SLC26A6, REP15, RP11-627D16.2, DNPEP, MEST, SST, TCEA3, COX8A, AGR3, SLC35C1, GALNT3, RASSF7, PPIC, CAMSAP3, HNF1A,
VAMP8, KCNN4, GPR108, DDC, TMC4, CPSF4L, PRAC2, CES2, BEX5, PHETA2, RNF186, SLC44A3, CDHR1, SYT13, FAM174B, HACL2, IVNS1ABP, KCNH8, DBNDD2, INSL5, NUDT22, LGALS3BP, JTB, GATA6, PLEKHA6,
TSPAN12, ANXA13, ASCL2, NOXA1, H3C12, YIF1A, PRSS8, LSR, KIAA0319L, SDC1, KRT19, GPRIN2, NDUFB3, CLDN12, IMPA2, KLC4, PYY, SLC7A4, INAVA, MCF2L, CC2D1A, SLC35D3, SOD3, TMEM238, AGR2,
CNPPD1, PRR15, ECH1, AMACR, ACTR1B, CDC50B, H1-5, AC009014.3, SLC45A3, S100A10, ERBB3, MARK2, AQP4, MMP28, OAF, CIB1, PCSK1N, MPC2, CLDN8, FOXI1, PPP1R16A, PROM2, CHRNB2, SPRY2, KLK15,
PAX4, TNFSF13, HDGFP1, CCL15, ARF1, PLEKHB1, SLC39A5, FN3K, NAGLU, SMCO4, FHIP1B, COG3, NKD1, CISD3, RP11-432M8.21, AOC1, UQCRC1, TRABD2A, BEST2, CPA6, UCN3, CAPN5, COX16, B3GALT5, SGPP2

Transcription factor: FOXA2 (forkhead box A2)
